Organism: Homo sapiens
Source: Harmonizome dataset HPO Gene-Disease Associations
Set type: phenotype
Association: gene-phenotype associations by mapping disease genes to disease phenotypes
Measurement: association by data aggregation

Genes (23):
- ASCL1 (achaete-scute family bHLH transcription factor 1)
- BDNF (brain derived neurotrophic factor)
- BRAF (B-Raf proto-oncogene, serine/threonine kinase)
- EDN3 (endothelin 3)
- GABRD (gamma-aminobutyric acid type A receptor subunit delta)
- GDNF (glial cell derived neurotrophic factor)
- GPC3 (glypican 3)
- GPC4 (glypican 4)
- KCNAB2 (potassium voltage-gated channel subfamily A regulatory beta subunit 2)
- MLH1 (mutL homolog 1)
- MSH2 (mutS homolog 2)
- MSH6 (mutS homolog 6)
- NME1 (NME/NM23 nucleoside diphosphate kinase 1)
- PALB2 (partner and localizer of BRCA2)
- PHOX2B (paired like homeobox 2B)
- PMS2 (PMS1 homolog 2, mismatch repair system component)
- PRDM16 (PR/SET domain 16)
- PTPN11 (protein tyrosine phosphatase non-receptor type 11)
- RAF1 (Raf-1 proto-oncogene, serine/threonine kinase)
- RET (ret proto-oncogene)
- RUNX1 (RUNX family transcription factor 1)
- SDHB (succinate dehydrogenase complex iron sulfur subunit B)
- SKI (SKI proto-oncogene)

Gene set: primitive neuroectodermal tumor
A tumor that originates in cells from the primitive neural crest. This group of tumors is characteirzed by the presence of primitive cells with elements of neuronal and/or glial differentiation. (Human Phenotype Ontology, HP_0030065)
Link: http://compbio.charite.de/hpoweb/showterm?id=HP:0030065
